Transcription factor: PCGF2 (polycomb group ring finger 2)
Species: Homo sapiens
Database: ChEA3 tissue library, other lower GI
Content: genes co-expressed with the factor in samples of this tissue

Co-expressed genes (300):
AHDC1, CLIP3, EFEMP2, GPC1, SLC39A13, PACS1, EHD2, DBN1, FSCN1, GPSM1, PLD3, CD276, PRKACA, PTMS, MARVELD1, NCOR2, SH3GL1, DLGAP4, COL1A1, NUMBL, ZYX, ATN1, HIC1, PTPN23, HNRNPUL1,
MXD4, BCORL1, TCF7L1, ADAMTS7, SERPINH1, RTL8C, CYB5R3, WIZ, CIZ1, PCBP4, BGN, PIANP, PLPPR2, CTIF, PCDHGC3, NXN, CNOT3, SCAF1, TMEM119, B3GNT9, TCF3, MRC2, CHERP, SCARF2, OTUD5,
MEIS3, NLGN2, OAF, CHPF2, MFAP2, DPYSL4, TSPAN9, CD248, GRINA, PLXNA1, FKBP10, MECP2, MXRA8, SORBS3, AEBP1, ADGRA2, CD99L2, FGD1, GNAI2, ZBTB4, BMP1, IQSEC1, SCARA3, AGAP3, TSC22D4,
RNF187, THY1, ZFAND3, TAF6, KIF7, TEAD2, PLOD1, LRRC8A, SGSH, RUSC2, FOXL2, CARM1, ISLR, CDC42EP1, LMF2, LY6E, IER5L, TGFB1, TRAF7, ERF, CD99, KCTD17, PDLIM7, PCOLCE, RTL5,
TESK1, ZNF580, GDI1, ZNF618, MLF2, NRSN2, NAB2, ULK1, BMERB1, SSBP3, TNFSF12, PRKCSH, POLR2A, SIGMAR1, LRP3, GAA, GLIS2, KIF26A, ZNF703, KCND1, ZNF358, NECTIN2, RARG, SPON2, KANK2,
NFATC4, CHST14, NACAD, GYPC, CAPZB, SIX5, SOX12, P3H3, SEPTIN9, EVA1B, VEGFB, TWIST2, STMN3, SSC5D, IFFO1, SLC4A3, C11orf68, GSK3A, RAB11B, PIP5K1C, PIK3R2, LTBP3, ZDHHC8, HSPB6, ARHGAP1,
DENND2B, NSMF, UAP1L1, HCFC1, COLGALT1, ZNF362, PSKH1, SLC44A2, GNL1, ASIC1, MAGED4B, UBE2I, SMARCD3, BOK, SLC22A17, MGRN1, PDE4A, CIC, MAPRE3, B4GALNT4, COL6A1, B4GALT2, OSBPL5, FBLN1, CLPTM1,
VASN, RP11-460E7.8, GIT1, PKN1, CTB-50L17.10, CMTM3, TGFB1I1, ZC3H18, SLC12A4, POMGNT2, PPP6R1, AP2M1, PTK7, MARK4, RBPMS, ATG9A, RARA, CBX6, TAB1, PBXIP1, MRGPRF, ARAF, NT5DC2, CBS, ZNF469,
MYADM, BTBD2, MFGE8, GNB3, NELFB, MARCKSL1, DVL2, OSR2, CNN2, EPHB6, OLFML3, MOB3A, CRABP2, IQSEC2, FBXO41, ANGPTL2, DGCR2, SV2A, PRR12, PHF23, BIN1, P3H1, LOXL1, ZCCHC24, ZNF503,
RAB34, LGALS3BP, VAT1, MEN1, C3orf18, ECM1, TEAD3, TMEM214, EVI5L, SMPD4, FHL3, EIF3F, MAGED1, CLIP2, TP53I11, SEC61A1, TOP1MT, SRM, LRRC4B, DAPK3, CDC25B, PRRT2, UBE2M, SSBP4, TM9SF4,
EBF4, DLG4, ELK1, TLE5, MBOAT7, AGPAT1, KRABD3, FAAP100, SNPH, MEPCE, CLCN7, RHBDF1, LRFN3, LYNX1, TRIP6, RAB3IL1, CRTAP, PKIG, GLI1, HDAC5, SMO, PPP1R18, FADS2, EFNB3, SCUBE2,
MEF2D, CD63, PDGFRB, ABCA2, SHFL, DTX3, PALM, PRRC2A, BCL9L, CDH24, NPRL3, PRCC, KLHDC8B, MYO1C, NDN, NRXN2, POFUT2, DCTN1, B4GAT1, NPTXR, NCKAP5L, ITGB5, MMP2, USB1, DMWD
